Organism: Caenorhabditis elegans
Source: Gene Ontology annotations
Aspect: molecular function
Evidence codes: IEA electronic annotation; ISS sequence or structural similarity

Genes annotated directly (1):
- fahd-1: enables, IEA; ISS

GO term: oxaloacetate tautomerase activity
Catalysis of the reaction: oxaloacetate = enol-oxaloacetate.
Identifier: GO:0050163
Parent terms: is a intramolecular oxidoreductase activity, interconverting keto- and enol-groups
